Organism: Homo sapiens
Source: Enrichr library GWAS Catalog 2025
Set type: genes mapped to variants associated with a trait
Resource: https://www.ebi.ac.uk/gwas

Genes (148):
ABCC12, ABCG1, ADAMTS18, ADAMTSL1, ADAMTSL3, ADGRD1, ALCAM, ALDH3A1, ANK3, ANKRD29, ANXA3, ARK2C, ASB13, ASIC2, ATP2B2, AUTS2, BEND7, BMPR1B, BRINP3, CALN1, CD2AP, CELF4, CEP250, CHD2, CHODL,
CNTLN, CNTN5, CRBN, CSMD1, CSNK1A1L, CTNND2, CX3CR1, CXCR4, DACH1, DISC1, DOCK4, DPF1, EPB41, ERBB4, ERG, ETNPPL, FAM167A, FANK1, FAT3, FBXO15, FGF9, FLI1, FYN, GLRX5, GNA14,
GSE1, HADH, HOXC13, HOXD10, ICE1, IFT74, INPP4B, INPP5B, INTS6, IQCF5, ITGA9, KCNMB2, KCTD16, LAMA2, LDHC, LPIN2, LRFN2, LRRC8C, LRRTM4, MACROD2, MAP3K7, MASP1, MAT2B, METTL21A, MGLL,
MOBP, MRAS, MSC, MYO18B, NEDD4L, NEUROG2, NFASC, NFATC2, NKAIN3, NOG, NR3C2, NTRK3, NUDT12, OLFM4, OPCML, PAX3, PDGFRL, PFKP, PIEZO2, PLIN1, PPP2R5D, PROCR, PRR23E, PTH2R, RAB3GAP2,
RBM19, RGS6, RNF19A, RP1L1, RPS6KA1, RTCA, RYR3, SARM1, SDC1, SEC16B, SLC10A2, SLC25A12, SLC28A3, SLC5A8, SLCO2A1, SLITRK1, SMARCA2, SNX19, SP4, SREBF2, SSTR4, ST6GALNAC5, STON1, STOX1, SYNPO2,
SYT16, TAFA1, TAPT1, TBC1D1, TBXAS1, TFAP2A, THRB, TLL1, TMEM132B, TMEM132E, TMPRSS2, TP53I11, TRAPPC12, TRPM8, TSPAN9, TYRP1, UNC13A, WAPL, WWC2, ZFYVE26, ZNF28, ZNF354A, ZNF700

Gene list: AMYOTROPHIC LATERAL SCLEROSIS (SPORADIC)
